Transcription factor: COL3 (AT2G24790)
Species: Arabidopsis thaliana
Database: AGRIS AtRegNet

Unconfirmed direct targets, PMID 23825216 (1):
- HAK5 (high affinity K+ transporter 5)
